GAD Gene-Disease Associations
Organism: Homo sapiens
Source: Harmonizome
Gene-disease associations curated from genetic association studies

glycogen storage disease type i; hemolysis; malaria, falciparum: G6PD
  disease cluster belonging to disease group metabolic (Genetic Association Database)
diabetes, type 2; myocardial infarction: IGF1
  disease cluster belonging to disease group metabolic (Genetic Association Database)
chromosome aberrations; leukemia, lymphocytic, chronic, b-cell: TP53
  disease cluster belonging to disease group cancer (Genetic Association Database)
atherosclerosis; coronary disease; coronary heart disease; insulin resistance: ADIPOR2
  disease cluster belonging to disease group unknown (Genetic Association Database)
adenocarcinoma; carcinoma, non-small-cell lung; esophageal neoplasms; lung neoplasms: CCND1
  disease cluster belonging to disease group cancer (Genetic Association Database)
cataract; macular degeneration: APOE
  disease cluster belonging to disease group vision (Genetic Association Database)
hypertrophy, right ventricular; pulmonary fibrosis; scleroderma, systemic; thromboembolism: MTHFR
  disease cluster belonging to disease group cardiovascular (Genetic Association Database)
gallbladder neoplasms: CNTN4, DCC, KIAA0825
tumor progression and patient survival: FHIT
  disease cluster belonging to disease group cancer (Genetic Association Database)
ahg deficiency disease; hemophilia a; hiv infections; sexually transmitted diseases, viral; [x]human immunodeficiency virus disease: HLA-A
  disease cluster belonging to disease group hematological (Genetic Association Database)
mental retardation; rett syndrome: MECP2
  disease cluster belonging to disease group developmental (Genetic Association Database)
biliary tract neoplasms;: CCNH, MGMT, RAD23B, XRCC3
bone diseases, metabolic; osteoporosis, postmenopausal: IL1A, IL1B, IL1RN, IL6
  disease cluster belonging to disease group unknown (Genetic Association Database)
hyperparathyroidism, primary: CASR
adiponectin levels: ADIPOQ, ARL15
  Adiponectin measurement is a measurement of the circulating hormone adiponectin in serum. Adiponectin regulated modulates glucose regulation and fatty acid catabolism. Adiponectin levels have been shown to beinversely correlated with with the risk of type 2 diabetes, coronary artery disease, stroke, and several metabolic traits. (Experimental Factor Ontology, EFO_0004502)
diabetes mellitus; hypertension; myocardial infarction: HMGCR
  disease cluster belonging to disease group unknown (Genetic Association Database)
pancreatic diabetes: PRSS1
  disease cluster belonging to disease group metabolic (Genetic Association Database)
psychosis schizophrenia: TPH1
  disease cluster belonging to disease group psych (Genetic Association Database)
hypothyroidism; thyroid dysgenesis: TPO
  disease cluster belonging to disease group unknown (Genetic Association Database)
familial mediterranean fever; glomerulonephritis, iga; iga glomerulonephritides: MEFV
  disease cluster belonging to disease group immune (Genetic Association Database)
stomach cancer; stomach atrophy: PTPN11
  disease cluster belonging to disease group cancer (Genetic Association Database)
neoplasms, radiation-induced; occupational diseases: ERCC2, ERCC5, OGG1, XRCC1
  disease cluster belonging to disease group cancer (Genetic Association Database)
cystadenocarcinoma, serous; fallopian tube neoplasms; precancerous conditions: BRCA1, BRCA2
  disease cluster belonging to disease group cancer (Genetic Association Database)
diabetes mellitus; heart failure; myocardial infarction; peripheral vascular diseases: ADAM17, EDN1, LTA, TNF
  disease cluster belonging to disease group metabolic (Genetic Association Database)
alzheimer disease; alzheimer's disease; atrophy; dementia; memory disorders: APOE
  disease cluster belonging to disease group neurological (Genetic Association Database)
atherosclerosis; coronary artery disease; myocardial infarction: VEGFA
  disease cluster belonging to disease group cardiovascular (Genetic Association Database)
lupus erythematosus; rheumatoid arthritis; cholangitis, sclerosing; celiac disease; juvenile arthrit: PTPN22
  disease cluster belonging to disease group immune (Genetic Association Database)
hemochromatosis; metal metabolism, inborn errors: HFE
  disease cluster belonging to disease group hematological (Genetic Association Database)
increased antilipolytic insulin sensitivity: PPARG
  disease cluster belonging to disease group metabolic (Genetic Association Database)
neoplasm recurrence, local; precursor cell lymphoblastic leukemia-lymphoma: IKZF1
  disease cluster belonging to disease group unknown (Genetic Association Database)
